# Mannose 6-phosphate

Organism: Homo sapiens
Source: Harmonizome dataset MW Enzyme Metabolite Associations
Set type: metabolite
Association: protein-metabolite associations from low-throughput or high-throughput metabolomics studies
Measurement: association by data aggregation

Genes (7):
PMM2 HK3 HK2 MPI HK1 NANS PMM1

Link: https://www.kegg.jp/entry/C00275
